Androgen and Estrogen Metabolism
Mus musculus, SMPDB, Enrichment Map gene sets

Identifier: SMP0000068
Note: members projected from human orthologs

Genes (10):
- Akr1d1 (aldo-keto reductase family 1, member D1)
- Cyp17a1 (cytochrome P450, family 17, subfamily a, polypeptide 1)
- Cyp19a1 (cytochrome P450, family 19, subfamily a, polypeptide 1)
- Hsd17b1 (hydroxysteroid (17-beta) dehydrogenase 1)
- Hsd17b3 (hydroxysteroid (17-beta) dehydrogenase 3)
- Hsd3b6 (hydroxy-delta-5-steroid dehydrogenase, 3 beta- and steroid delta-isomerase 6)
- Srd5a1 (steroid 5 alpha-reductase 1)
- Sult1e1 (sulfotransferase family 1E, member 1)
- Sult2b1 (sulfotransferase family, cytosolic, 2B, member 1)
- Ugt2b38 (UDP glucuronosyltransferase 2 family, polypeptide B38)
